# peptidergic neuron

Organism: Drosophila melanogaster
Source: Alliance of Genome Resources curated wild-type expression

Any neuron (FBbt:00005106) that is capable of some peptide secretion (GO:0002790).

Genes expressed here (8):
- amon (amontillado): (adult stage, in situ reporter) PMID:26536237; (third instar larval stage, in situ reporter) PMID:12848939; 1 more
- Ddc (Dopa decarboxylase): (larval stage, in situ reporter) PMID:12885565
- Met (Methoprene-tolerant): (adult stage, in situ reporter) PMID:28522854
- NPF (neuropeptide F): (adult stage, in situ reporter) PMID:18803813; (early third instar larval stage, in situ reporter) PMID:12848939
- Pka-C1 (Protein kinase, cAMP-dependent, catalytic subunit 1): (wandering third instar larval stage, in situ reporter)
- dimm (dimmed): (adult stage, in situ reporter) PMID:31393878
- gce (germ cell-expressed bHLH-PAS): (adult stage, in situ reporter) PMID:28522854
- Diap1 (Death-associated inhibitor of apoptosis 1): (wandering third instar larval stage, in situ reporter)

Further genes annotated to more specific terms (264):
5-HT1A, abd-A, Abd-B, ac, Acat2, acj6, amos, ap, Arf6, AstA, AstA-R1, AstC, AstC-R2, ATP7, ATP8B, Atx2, bero, brp, bun, Burs, Bx, Capa, cas, CCAP, CCHa1,
CCHa1-R, CCHa2, CCHa2-R, CenB1A, CG1275, CG13204, CG13248, CG5854, CG7785, CG9184, ChAT, CkIIalpha, Clk, CNMa, CNMaR, cno, crc, cry, Crz, ctrip, cwo, cyc, CycE, DAAM, dac,
Dad, DAT, dbr, Dh44, DIP-delta, DIP-eta, DIP-theta, dnc, dome, dpr10, dpr11, dpr2, dpr3, dpr8, dpr9, Dsk, dsx, dve, dysc, E2f1, eg, Eh, Eip75B, Eip93F, elav,
en, ey, Fas2, Fer1, fkh, FMRFa, for, fru, ftz, futsch, GABA-B-R2, Gad1, Gfrl, goe, Gpa2, Gpb5, Gr28b, gsb, gsb-n, hb, Hey, HGTX, HisCl1, hkb, Hr51,
hth, Hug, Idua, Ilp1, Ilp2, Ilp3, Ilp5, Ilp7, IP3K2, ITP, Kdm2, kn, kuk, l(1)sc, l(2)02321, l(2)Mai179, Lgr3, Lk, Lk6, Lkr, lncRNA:CR43857, lncRNA:let7C, lola, Mad, mael,
Mef2, mGluR, Mi-2, Mip, mir-let7, Mob2, Mpc1, mrt, Ms, nab, Nak, nemy, nerfin-1, NetB, neur, NLaz, Nlg4, nmo, Nplp1, nub, Oamb, oc, odd, Or22a, Or22b,
Or33c, Or42a, Or43a, Or46a, Or47b, Or49a, Or56a, Or65a, Or65b, Or65c, Or67d, Or71a, Or82a, Or85d, Or85e, Or85f, Orco, pav, Pburs, Pdf, Pdfr, pdm2, pdm3, Pdp1, per,
Phm, pita, ppk23, ppk25, pros, Ptth, Pura, qsm, Rab1, Rab10, Rab11, Rab14, Rab18, Rab19, Rab2, Rab23, Rab26, Rab3, Rab30, Rab32, Rab35, Rab39, Rab4, Rab5, Rab6,
Rab7, Rab8, Rab9, RabX1, RabX4, RabX6, RapGAP1, Rdl, ref(2)P, Rgk1, Rh7, ringer, rn, robo1, run, sca, scb, Shaw, sick, SIFa, Sik2, SLC22A, slgA, sli, Slob,
sNPF, sNPF-R, spdo, spri, sqz, Src64B, Srrm1, sug, Sulf1, Sur, Tab2, tank, tap, Tbh, Tdc2, Ten-a, Ten-m, TfAP-2, tim, Tk, TkR86C, tll, Traf4, TrpA1, Trpgamma,
Ubx, Ugt36A1, unpg, upd1, VGAT, VGlut, vri, Vsx1, wake, Wdr82, wor, Xbp1, zfh1, zfh2

Identifier: FBbt:00004101
Parent terms: is a neuron
Child terms with annotated genes: Pdf neuron (42); insulin secreting cell of pars intercerebralis (75); Dh44 neuron (21); Ilp7 neuron (7); SIFamide cell of pars intercerebralis (1); myoinhibitory peptide neuron (7); Capability neuron (8); CNMamide neuron (1); eclosion hormone neuron (6); allatostatin A neuron (8); allatostatin C neuron (24); CCHamide-1 neuron (9); CCHamide-2 neuron (1); Dh31 neuron (13); ITP neuron (16); sNPF neuron (105); corazonin neuron (4); CCAP neuron (7); Ms neuron (4); adult peptidergic neuron (186); larval peptidergic neuron (122); tachykinin neuron (8); Leucokinin neuron (20); GPA2/GPB5 neuron (2); Hugin neuron (6)
